# amino-acid betaine transport

Organism: Homo sapiens
Source: Harmonizome dataset GO Biological Process Annotations
Set type: biological process
Association: gene-biological process associations from curated gene annotations
Measurement: association by literature curation

The directed movement of betaine, the N-trimethyl derivative of an amino acid, into, out of or within a cell, or between cells, by means of some agent such as a transporter or pore. (Gene Ontology, GO_0015838)

Genes (13):
SLC22A4 SLC25A20 CPT2 CPT1A PRKAB2 ACACA ACACB CPT1B PRKAG2 SLC22A5 PDZK1 PRKAA2 SLC22A16

Link: http://amigo.geneontology.org/amigo/term/GO:0015838
